# positive regulation of transcription by RNA polymerase II (GO:0045944) (part 2 of 2)

Organism: Homo sapiens
Source: miEAA, GO Annotations indirect mature

microRNAs, continued:
hsa-miR-27b-3p hsa-miR-8085 hsa-miR-151a-5p hsa-miR-6889-5p hsa-miR-412-3p hsa-miR-6863 hsa-miR-376c-3p hsa-miR-4640-5p hsa-miR-3667-3p hsa-miR-4505 hsa-miR-5584-5p hsa-miR-2115-3p hsa-miR-200a-3p hsa-miR-6865-3p hsa-miR-6873-5p hsa-miR-6854-5p hsa-miR-26a-2-3p hsa-miR-7113-3p hsa-miR-4639-3p hsa-miR-6133 hsa-miR-132-5p hsa-miR-93-3p hsa-miR-367-3p hsa-miR-6861-5p hsa-miR-3622b-3p
hsa-miR-28-5p hsa-miR-7110-5p hsa-miR-6503-3p hsa-miR-301a-5p hsa-miR-3926 hsa-miR-548d-5p hsa-miR-4447 hsa-miR-3934-3p hsa-miR-6805-5p hsa-miR-6840-5p hsa-miR-6731-5p hsa-miR-3691-5p hsa-let-7a-5p hsa-miR-6865-5p hsa-miR-4730 hsa-miR-4295 hsa-miR-5585-3p hsa-miR-3179 hsa-miR-199a-5p hsa-miR-520a-3p hsa-miR-345-3p hsa-miR-6791-5p hsa-miR-548az-5p hsa-miR-3118 hsa-miR-181d-3p
hsa-miR-4637 hsa-miR-4524a-3p hsa-miR-889-5p hsa-miR-7846-3p hsa-miR-1288-5p hsa-miR-6769b-5p hsa-miR-33b-3p hsa-miR-4433a-5p hsa-miR-6743-3p hsa-miR-4801 hsa-miR-365b-5p hsa-miR-129-2-3p hsa-miR-4281 hsa-miR-504-5p hsa-miR-6844 hsa-miR-548au-3p hsa-miR-8082 hsa-miR-3942-5p hsa-miR-1914-5p hsa-miR-6804-3p hsa-miR-103a-3p hsa-miR-544a hsa-miR-934 hsa-miR-6858-3p hsa-miR-6834-5p
hsa-miR-4481 hsa-miR-4506 hsa-miR-101-3p hsa-miR-3200-3p hsa-miR-3192-3p hsa-miR-6857-3p hsa-miR-4711-3p hsa-miR-509-5p hsa-miR-5695 hsa-miR-1915-3p hsa-miR-3184-5p hsa-miR-575 hsa-miR-4482-3p hsa-miR-376b-5p hsa-miR-208b-3p hsa-miR-3688-3p hsa-miR-3201 hsa-miR-5007-3p hsa-miR-374a-5p hsa-miR-6768-5p hsa-miR-1910-3p hsa-miR-4758-5p hsa-miR-6769a-5p hsa-miR-519c-3p hsa-miR-320a-3p
hsa-miR-3140-5p hsa-miR-4436b-3p hsa-miR-548ak hsa-miR-4302 hsa-miR-4697-3p hsa-miR-7845-5p hsa-miR-584-5p hsa-miR-6513-3p hsa-miR-1296-5p hsa-miR-548ay-5p hsa-miR-3605-3p hsa-miR-3124-3p hsa-miR-298 hsa-miR-3913-3p hsa-miR-3191-5p hsa-miR-548ag hsa-miR-3960 hsa-miR-3167 hsa-miR-642b-3p hsa-miR-3151-3p hsa-miR-4738-5p hsa-miR-342-3p hsa-miR-6880-5p hsa-miR-660-5p hsa-miR-6747-5p
hsa-miR-302d-3p hsa-miR-708-3p hsa-miR-521 hsa-let-7a-2-3p hsa-miR-7108-5p hsa-miR-4704-5p hsa-miR-660-3p hsa-miR-320d hsa-miR-1269b hsa-miR-1224-3p hsa-miR-4256 hsa-miR-4747-5p hsa-miR-607 hsa-miR-6500-5p hsa-miR-380-3p hsa-miR-25-5p hsa-miR-4293 hsa-miR-570-5p hsa-miR-6753-3p hsa-miR-4786-5p hsa-miR-4262 hsa-miR-4999-3p hsa-miR-548ac hsa-miR-6812-3p hsa-miR-6750-5p
hsa-miR-548as-5p hsa-miR-4800-5p hsa-miR-4761-5p hsa-miR-16-1-3p hsa-miR-3609 hsa-miR-6759-3p hsa-miR-215-5p hsa-miR-8052 hsa-miR-182-5p hsa-miR-128-2-5p hsa-miR-576-5p hsa-miR-1279 hsa-miR-6808-5p hsa-miR-4426 hsa-miR-6819-3p hsa-miR-185-3p hsa-miR-6793-3p hsa-miR-331-3p hsa-miR-643 hsa-miR-183-5p hsa-miR-632 hsa-miR-6759-5p hsa-miR-890 hsa-miR-4509 hsa-miR-505-5p
hsa-miR-30c-2-3p hsa-miR-1203 hsa-miR-1292-3p hsa-miR-122b-5p hsa-miR-4743-5p hsa-miR-134-3p hsa-miR-548n hsa-miR-17-5p hsa-miR-4528 hsa-miR-6884-5p hsa-miR-7978 hsa-miR-6869-3p hsa-miR-378h hsa-miR-8058 hsa-miR-7856-5p hsa-miR-1302 hsa-miR-3682-3p hsa-miR-4487 hsa-miR-24-1-5p hsa-miR-181a-3p hsa-miR-2909 hsa-miR-381-3p hsa-miR-4436b-5p hsa-miR-326 hsa-miR-6825-5p
hsa-miR-4726-5p hsa-miR-216a-3p hsa-miR-6800-5p hsa-miR-3177-3p hsa-miR-3123 hsa-miR-5700 hsa-miR-4652-3p hsa-miR-3181 hsa-miR-548ae-5p hsa-miR-4488 hsa-miR-668-5p hsa-miR-3149 hsa-miR-6815-5p hsa-miR-6079 hsa-miR-122-3p hsa-miR-526a-5p hsa-miR-3649 hsa-miR-1301-5p hsa-miR-3927-3p hsa-miR-4739 hsa-miR-4535 hsa-miR-6750-3p hsa-miR-1908-3p hsa-miR-219b-3p hsa-miR-7704
hsa-miR-320b hsa-miR-1321 hsa-miR-362-5p hsa-miR-33a-3p hsa-miR-7706 hsa-miR-219b-5p hsa-miR-6851-5p hsa-miR-507 hsa-miR-450b-3p hsa-miR-4314 hsa-miR-378f hsa-miR-6783-3p hsa-miR-6793-5p hsa-miR-4742-3p hsa-miR-6794-5p hsa-miR-3133 hsa-miR-345-5p hsa-miR-8485 hsa-miR-1260a hsa-miR-3132 hsa-miR-4693-3p hsa-miR-4515 hsa-miR-497-3p hsa-miR-548au-5p hsa-miR-888-5p
hsa-miR-654-5p hsa-miR-4685-3p hsa-miR-7109-3p hsa-miR-5580-5p hsa-miR-4777-3p hsa-miR-499a-3p hsa-miR-4757-5p hsa-miR-5192 hsa-miR-5702 hsa-miR-6083 hsa-miR-5692a hsa-miR-9-5p hsa-miR-199a-3p hsa-miR-548aj-5p hsa-miR-3168 hsa-miR-4269 hsa-miR-532-3p hsa-miR-1272 hsa-miR-378e hsa-miR-2276-5p hsa-miR-146a-3p hsa-miR-486-5p hsa-miR-6720-3p hsa-miR-4717-5p hsa-miR-4322
hsa-miR-6507-3p hsa-miR-520f-5p hsa-miR-24-2-5p hsa-miR-361-5p hsa-miR-4522 hsa-miR-6715b-3p hsa-miR-4728-3p hsa-miR-1322 hsa-miR-3677-5p hsa-miR-4253 hsa-miR-6082 hsa-miR-6796-5p hsa-miR-562 hsa-miR-4659a-3p hsa-miR-6816-5p hsa-miR-181a-5p hsa-miR-5003-5p hsa-miR-6760-3p hsa-miR-3117-5p hsa-miR-98-3p hsa-miR-708-5p hsa-miR-512-5p hsa-miR-203b-5p hsa-miR-4524a-5p hsa-miR-29a-5p
hsa-miR-619-5p hsa-miR-4434 hsa-miR-605-3p hsa-miR-4638-3p hsa-miR-4725-3p hsa-miR-653-5p hsa-miR-548av-5p hsa-miR-520a-5p hsa-miR-1304-3p hsa-miR-628-3p hsa-miR-15a-5p hsa-miR-3160-3p hsa-miR-5000-5p hsa-miR-22-5p hsa-miR-330-3p hsa-miR-550b-2-5p hsa-miR-3162-5p hsa-miR-6791-3p hsa-miR-4496 hsa-miR-3163 hsa-miR-6859-3p hsa-miR-6887-3p hsa-miR-3920 hsa-miR-1185-5p hsa-miR-4804-5p
hsa-miR-21-3p hsa-miR-6132 hsa-miR-92a-1-5p hsa-miR-6866-5p hsa-miR-1207-3p hsa-miR-365a-5p hsa-miR-301b-5p hsa-miR-128-1-5p hsa-miR-4452 hsa-miR-98-5p hsa-miR-606 hsa-miR-6788-5p hsa-miR-1185-2-3p hsa-miR-1539 hsa-miR-6515-5p hsa-miR-588 hsa-miR-6754-5p hsa-miR-3616-5p hsa-miR-6838-3p hsa-miR-433-5p hsa-miR-637 hsa-miR-4457 hsa-miR-363-5p hsa-miR-421 hsa-miR-552-5p
hsa-miR-891a-3p hsa-miR-603 hsa-miR-34c-5p hsa-miR-4453 hsa-miR-1207-5p hsa-miR-6081 hsa-miR-4790-3p hsa-miR-873-3p hsa-miR-3690 hsa-miR-4746-3p hsa-miR-6739-3p hsa-miR-142-3p hsa-miR-1224-5p hsa-miR-6760-5p hsa-miR-548x-3p hsa-miR-7111-5p hsa-miR-449b-5p hsa-miR-340-3p hsa-miR-5000-3p hsa-miR-4502 hsa-miR-1291 hsa-miR-6813-5p hsa-miR-342-5p hsa-miR-6882-3p hsa-miR-513b-3p
hsa-miR-3922-5p hsa-miR-3142 hsa-miR-4475 hsa-miR-6072 hsa-miR-510-3p hsa-miR-3169 hsa-miR-4524b-5p hsa-miR-4283 hsa-miR-769-3p hsa-miR-3689a-5p hsa-miR-6876-5p hsa-miR-6514-5p hsa-miR-7152-5p hsa-miR-640 hsa-miR-6776-3p hsa-miR-525-3p hsa-miR-4478 hsa-miR-1193 hsa-miR-3171 hsa-miR-143-5p hsa-miR-4665-3p hsa-miR-6847-3p hsa-miR-5579-5p hsa-miR-1226-3p hsa-miR-4666b
hsa-miR-4681 hsa-miR-758-3p hsa-miR-495-5p hsa-miR-4772-5p hsa-miR-6076 hsa-miR-875-5p hsa-miR-542-3p hsa-miR-1270 hsa-miR-5009-5p hsa-miR-3614-3p hsa-miR-1202 hsa-miR-92a-3p hsa-miR-6763-5p hsa-miR-206 hsa-miR-3131 hsa-miR-4664-5p hsa-miR-5188 hsa-miR-3659 hsa-miR-297 hsa-miR-3663-5p hsa-miR-6502-3p hsa-miR-6757-5p hsa-miR-4756-3p hsa-miR-1227-3p hsa-miR-431-5p
hsa-miR-548ap-3p hsa-miR-615-3p hsa-miR-8077 hsa-miR-4781-3p hsa-miR-21-5p hsa-miR-6782-5p hsa-miR-940 hsa-miR-597-5p hsa-miR-4288 hsa-miR-548ao-3p hsa-miR-599 hsa-miR-24-3p hsa-miR-4725-5p hsa-miR-432-3p hsa-miR-1266-5p hsa-miR-6771-3p hsa-miR-4652-5p hsa-miR-383-3p hsa-miR-4696 hsa-miR-548ay-3p hsa-miR-519e-3p hsa-miR-4716-3p hsa-miR-6784-5p hsa-miR-4469 hsa-miR-4700-3p
hsa-miR-6730-3p hsa-miR-5186 hsa-miR-3924 hsa-miR-4305 hsa-miR-4699-3p hsa-miR-646 hsa-miR-6845-5p hsa-miR-517-5p hsa-miR-323b-5p hsa-miR-4701-5p hsa-miR-8053 hsa-miR-600 hsa-miR-6875-3p hsa-miR-7112-5p hsa-miR-6794-3p hsa-miR-7162-3p hsa-miR-4451 hsa-miR-1273c hsa-miR-513a-3p hsa-miR-4537 hsa-miR-1268a hsa-miR-323a-5p hsa-miR-6811-5p hsa-miR-4655-5p hsa-miR-410-5p
hsa-miR-4695-3p hsa-miR-4804-3p hsa-miR-7107-5p hsa-miR-4682 hsa-miR-548a-3p hsa-miR-3138 hsa-miR-371b-3p hsa-miR-543 hsa-miR-3146 hsa-miR-6753-5p hsa-miR-3191-3p hsa-miR-6890-3p hsa-miR-559 hsa-miR-215-3p hsa-miR-4722-3p hsa-miR-376c-5p hsa-miR-548e-3p hsa-miR-505-3p hsa-miR-124-5p hsa-miR-203a-3p hsa-miR-574-3p hsa-miR-3120-5p hsa-miR-499a-5p hsa-miR-6772-5p hsa-miR-3200-5p
hsa-miR-655-5p hsa-miR-3675-3p hsa-miR-6756-5p hsa-miR-130b-5p hsa-miR-4520-3p hsa-miR-5011-5p hsa-miR-4705 hsa-miR-32-5p hsa-miR-617 hsa-miR-7851-3p hsa-miR-1258 hsa-miR-1972 hsa-miR-4423-3p hsa-miR-4468 hsa-miR-145-5p hsa-miR-6731-3p hsa-miR-125b-1-3p hsa-miR-429 hsa-miR-2114-5p hsa-miR-4706 hsa-let-7f-5p hsa-miR-3667-5p hsa-miR-4764-3p hsa-miR-451b hsa-miR-8063
hsa-miR-1587 hsa-miR-5706 hsa-miR-6755-5p hsa-miR-370-5p hsa-miR-3150a-5p hsa-miR-223-5p hsa-miR-6780b-3p hsa-miR-541-5p hsa-miR-3671 hsa-miR-6888-5p hsa-miR-3680-3p hsa-miR-3606-3p hsa-miR-7112-3p hsa-miR-6503-5p hsa-miR-943 hsa-miR-29b-2-5p hsa-miR-8067 hsa-miR-3150b-5p hsa-miR-34b-5p hsa-miR-7108-3p hsa-miR-548ad-3p hsa-miR-1908-5p hsa-miR-500b-3p hsa-miR-4753-5p hsa-miR-3180-3p
hsa-miR-331-5p hsa-miR-3143 hsa-miR-6745 hsa-let-7g-5p hsa-miR-532-5p hsa-miR-4758-3p hsa-miR-6736-5p hsa-miR-6782-3p hsa-miR-200a-5p hsa-miR-548am-3p hsa-miR-6886-5p hsa-miR-770-5p hsa-miR-6785-5p hsa-miR-15a-3p hsa-miR-6747-3p hsa-miR-378j hsa-miR-200b-5p hsa-miR-4668-5p hsa-miR-6821-3p hsa-miR-6818-5p hsa-miR-3614-5p hsa-miR-1285-3p hsa-miR-6797-3p hsa-miR-6848-5p hsa-miR-6784-3p
hsa-miR-4508 hsa-miR-4533 hsa-miR-6765-5p hsa-miR-376b-3p hsa-miR-187-3p hsa-miR-6826-5p hsa-miR-604 hsa-miR-378b hsa-miR-6816-3p hsa-miR-1276 hsa-miR-6728-3p hsa-miR-4729 hsa-miR-3529-3p hsa-miR-670-5p hsa-miR-4662a-5p hsa-miR-5684 hsa-miR-4737 hsa-miR-4284 hsa-miR-1915-5p hsa-miR-6077 hsa-miR-20a-3p hsa-miR-4498 hsa-miR-4657 hsa-miR-6828-5p hsa-miR-3120-3p
hsa-miR-3173-5p hsa-miR-7-1-3p hsa-miR-4500 hsa-miR-6868-3p hsa-miR-6740-3p hsa-miR-4691-3p hsa-miR-6798-5p hsa-miR-4690-3p hsa-miR-558 hsa-miR-487a-3p hsa-miR-4510 hsa-miR-4782-3p hsa-miR-5694 hsa-miR-621 hsa-miR-513c-5p hsa-miR-494-5p hsa-miR-5582-3p hsa-miR-125b-5p hsa-miR-149-3p hsa-miR-325 hsa-miR-6852-5p hsa-miR-6752-5p hsa-miR-99b-3p hsa-miR-1263 hsa-miR-501-3p
hsa-miR-3936 hsa-miR-4431 hsa-miR-7162-5p hsa-miR-1283 hsa-miR-4789-3p hsa-miR-4715-3p hsa-miR-3074-5p hsa-miR-764 hsa-miR-659-5p hsa-miR-6790-5p hsa-miR-4671-3p hsa-miR-1303 hsa-miR-539-5p hsa-miR-6766-5p hsa-miR-34a-5p hsa-miR-1471 hsa-miR-3662 hsa-miR-4479 hsa-miR-1236-3p hsa-miR-144-5p hsa-miR-509-3-5p hsa-miR-365a-3p hsa-miR-580-3p hsa-miR-3666 hsa-miR-4318
hsa-miR-3914 hsa-miR-6134 hsa-miR-8076 hsa-miR-6131 hsa-miR-5583-5p hsa-miR-202-3p hsa-miR-138-2-3p hsa-miR-571 hsa-miR-3907 hsa-miR-2115-5p hsa-miR-219a-1-3p hsa-miR-34c-3p hsa-miR-4330 hsa-miR-514b-3p hsa-let-7b-5p hsa-miR-4742-5p hsa-miR-152-5p hsa-miR-4713-5p hsa-miR-4326 hsa-miR-2355-3p hsa-miR-6817-5p hsa-miR-6724-5p hsa-miR-526b-5p hsa-miR-6853-3p hsa-miR-4428
hsa-miR-550a-5p hsa-miR-516a-5p hsa-miR-3119 hsa-miR-548ao-5p hsa-miR-597-3p hsa-miR-1267 hsa-miR-651-3p hsa-miR-8072 hsa-miR-3942-3p hsa-let-7e-5p hsa-miR-4493 hsa-miR-518a-3p hsa-miR-4799-3p hsa-miR-6837-3p hsa-miR-5571-5p hsa-miR-6874-3p hsa-miR-6875-5p hsa-miR-181c-5p hsa-miR-3928-5p hsa-miR-513a-5p hsa-miR-491-5p hsa-miR-6501-3p hsa-miR-762 hsa-miR-450a-2-3p hsa-miR-6516-3p
hsa-miR-30a-3p hsa-miR-5047 hsa-miR-8068 hsa-miR-3617-5p hsa-miR-548j-5p hsa-miR-5690 hsa-miR-490-5p hsa-miR-4473 hsa-miR-1225-5p hsa-miR-6509-3p hsa-miR-30b-3p hsa-miR-1184 hsa-miR-6511a-3p hsa-miR-570-3p hsa-miR-136-5p hsa-miR-4536-3p hsa-miR-4471 hsa-miR-3145-5p hsa-miR-4521 hsa-miR-450a-5p hsa-miR-548ax hsa-miR-5089-3p hsa-miR-5100 hsa-miR-921 hsa-miR-520b-3p
hsa-miR-20a-5p hsa-miR-744-5p hsa-miR-633 hsa-miR-1260b hsa-miR-6718-5p hsa-miR-320c hsa-miR-423-3p hsa-miR-4707-3p hsa-miR-598-3p hsa-miR-4255 hsa-miR-4689 hsa-miR-494-3p hsa-miR-3129-5p hsa-miR-3145-3p hsa-miR-642a-3p hsa-miR-4766-5p hsa-miR-6802-3p hsa-miR-520c-3p hsa-miR-4656 hsa-miR-1827 hsa-miR-335-3p hsa-miR-1305 hsa-miR-1266-3p hsa-miR-181d-5p hsa-miR-4713-3p
hsa-miR-6841-5p hsa-miR-585-3p hsa-miR-2052 hsa-miR-5089-5p hsa-miR-3157-5p hsa-miR-6877-3p hsa-miR-548as-3p hsa-miR-4709-5p hsa-miR-4721 hsa-miR-3976 hsa-miR-4753-3p hsa-miR-5582-5p hsa-miR-409-5p hsa-miR-6807-5p hsa-miR-6824-3p hsa-miR-602 hsa-miR-219a-2-3p hsa-miR-132-3p hsa-miR-4680-3p hsa-miR-509-3p hsa-miR-5591-3p hsa-miR-4430 hsa-let-7c-3p hsa-miR-3162-3p hsa-miR-30c-1-3p
hsa-miR-6895-5p hsa-miR-378c hsa-miR-4310 hsa-miR-4312 hsa-miR-548ar-5p hsa-miR-515-5p hsa-miR-6085 hsa-miR-190b-5p hsa-miR-1234-3p hsa-miR-4278 hsa-let-7a-3p hsa-miR-4650-3p hsa-miR-1271-3p hsa-miR-369-5p hsa-miR-4743-3p hsa-miR-5004-5p hsa-miR-4534 hsa-miR-5092 hsa-miR-218-2-3p hsa-miR-6862-5p hsa-miR-6074 hsa-miR-150-3p hsa-miR-4276 hsa-miR-2681-3p hsa-miR-3616-3p
hsa-miR-4698 hsa-miR-4420 hsa-miR-23a-3p hsa-miR-4710 hsa-miR-4313 hsa-miR-6849-5p hsa-miR-140-3p hsa-miR-4724-3p hsa-miR-4282 hsa-miR-3529-5p hsa-miR-581 hsa-miR-138-1-3p hsa-miR-648 hsa-miR-181b-2-3p hsa-miR-7843-3p hsa-miR-191-5p hsa-miR-6826-3p hsa-miR-5191 hsa-miR-8059 hsa-miR-6820-3p hsa-miR-654-3p hsa-miR-508-3p hsa-miR-556-5p hsa-miR-2117 hsa-miR-6856-3p
hsa-miR-126-3p hsa-miR-3692-3p hsa-miR-887-5p hsa-miR-4443 hsa-miR-3129-3p hsa-miR-3152-3p hsa-miR-4648 hsa-miR-362-3p hsa-miR-634 hsa-miR-1297 hsa-miR-1252-5p hsa-miR-892b hsa-miR-216b-5p hsa-miR-4540 hsa-miR-3689b-3p hsa-miR-500a-5p hsa-miR-548s hsa-miR-4477a hsa-miR-4512 hsa-miR-590-5p hsa-miR-548ah-3p hsa-miR-527 hsa-miR-5701 hsa-miR-1287-3p hsa-miR-1238-3p
hsa-miR-6870-5p hsa-miR-548ah-5p hsa-miR-196a-5p hsa-miR-6130 hsa-miR-106b-5p hsa-miR-8056 hsa-miR-6500-3p hsa-miR-28-3p hsa-miR-6827-5p hsa-miR-548h-3p hsa-miR-503-3p hsa-miR-6757-3p hsa-miR-4643 hsa-miR-5004-3p hsa-miR-1205 hsa-miR-6080 hsa-miR-493-3p hsa-miR-6733-3p hsa-miR-6771-5p hsa-miR-508-5p hsa-miR-767-3p hsa-miR-5687 hsa-miR-219a-5p hsa-miR-510-5p hsa-miR-616-3p
hsa-miR-6762-5p hsa-miR-496 hsa-miR-3180 hsa-miR-146b-5p hsa-miR-664b-5p hsa-miR-4673 hsa-miR-148b-3p hsa-miR-4651 hsa-miR-6787-5p hsa-miR-569 hsa-miR-197-3p hsa-miR-4749-5p hsa-miR-4693-5p hsa-miR-1204 hsa-miR-942-3p hsa-miR-382-5p hsa-miR-5088-5p hsa-miR-4645-3p hsa-miR-3680-5p hsa-miR-6861-3p hsa-miR-3622a-3p hsa-miR-4780 hsa-miR-6894-5p hsa-miR-154-3p hsa-miR-3186-5p
hsa-miR-16-2-3p hsa-miR-5193 hsa-miR-1269a hsa-miR-3196 hsa-miR-3177-5p hsa-miR-6749-5p hsa-miR-144-3p hsa-miR-3141 hsa-miR-376a-3p hsa-miR-8065 hsa-miR-513b-5p hsa-miR-6776-5p hsa-miR-593-3p hsa-miR-337-3p hsa-miR-4267 hsa-miR-3158-3p hsa-miR-583 hsa-miR-449c-3p hsa-miR-4474-3p hsa-miR-3925-5p hsa-miR-346 hsa-miR-6780b-5p hsa-miR-555 hsa-miR-1284 hsa-miR-15b-3p
hsa-miR-522-3p hsa-miR-6882-5p hsa-miR-449a hsa-miR-5003-3p hsa-miR-377-3p hsa-miR-573 hsa-miR-1180-3p hsa-miR-6808-3p hsa-miR-6804-5p hsa-miR-302b-3p hsa-miR-3122 hsa-miR-3136-3p hsa-miR-6799-5p hsa-miR-6866-3p hsa-miR-4768-5p hsa-miR-6739-5p hsa-miR-6126 hsa-miR-3943 hsa-miR-3975 hsa-miR-4529-5p hsa-miR-300 hsa-miR-302a-5p hsa-miR-605-5p hsa-miR-6729-5p hsa-miR-2861
hsa-miR-4788 hsa-miR-6729-3p hsa-miR-3621 hsa-miR-4774-5p hsa-miR-5187-5p hsa-miR-3064-3p hsa-miR-26a-1-3p hsa-miR-514a-5p hsa-miR-4732-5p hsa-miR-498-5p hsa-miR-503-5p hsa-miR-361-3p hsa-miR-4632-5p hsa-miR-939-5p hsa-miR-27b-5p hsa-miR-1468-3p hsa-miR-6733-5p hsa-miR-4536-5p hsa-miR-6818-3p hsa-miR-4677-5p hsa-miR-100-5p hsa-miR-6872-5p hsa-miR-3918 hsa-miR-3125 hsa-miR-151b
hsa-miR-2276-3p hsa-miR-448 hsa-miR-4687-5p hsa-miR-4703-5p hsa-miR-6792-3p hsa-miR-653-3p hsa-miR-6839-3p hsa-miR-3973 hsa-miR-8080 hsa-miR-518c-5p hsa-miR-6738-3p hsa-miR-6716-5p hsa-miR-1199-5p hsa-miR-19b-2-5p hsa-miR-154-5p hsa-miR-4640-3p hsa-miR-579-3p hsa-miR-652-5p hsa-miR-3939 hsa-miR-8084 hsa-miR-224-3p hsa-miR-223-3p hsa-miR-6889-3p hsa-miR-4421 hsa-miR-548ai
hsa-miR-493-5p hsa-miR-6850-5p hsa-miR-302f hsa-miR-935 hsa-miR-6886-3p hsa-miR-3923 hsa-miR-4482-5p hsa-miR-3648 hsa-miR-93-5p hsa-miR-6814-3p hsa-miR-6504-3p hsa-miR-6748-3p hsa-miR-6089 hsa-miR-4798-3p hsa-miR-195-3p hsa-miR-3151-5p hsa-miR-7848-3p hsa-miR-563 hsa-miR-339-3p hsa-miR-208a-3p hsa-miR-6766-3p hsa-miR-6502-5p hsa-miR-9-3p hsa-miR-4286 hsa-miR-589-3p
hsa-miR-3689e hsa-miR-135a-3p hsa-miR-675-3p hsa-miR-3938 hsa-miR-6824-5p hsa-miR-3188 hsa-miR-661 hsa-miR-718 hsa-miR-4423-5p hsa-miR-3155b hsa-miR-6773-3p hsa-miR-6770-5p hsa-miR-548u hsa-miR-20b-3p hsa-miR-766-3p hsa-miR-135a-5p hsa-miR-3917 hsa-miR-5692b hsa-miR-133b hsa-miR-4309 hsa-miR-519a-3p hsa-miR-4635 hsa-miR-4802-3p hsa-miR-891a-5p hsa-miR-1281
hsa-miR-5681a hsa-miR-1976 hsa-miR-596 hsa-miR-6854-3p hsa-miR-6071 hsa-miR-564 hsa-miR-3977 hsa-miR-4671-5p hsa-miR-4654 hsa-miR-548f-5p hsa-miR-379-5p hsa-miR-6833-5p hsa-miR-485-5p hsa-miR-642b-5p hsa-miR-4649-5p hsa-miR-6807-3p hsa-miR-6842-5p hsa-miR-1292-5p hsa-miR-4999-5p hsa-miR-4538 hsa-miR-3935 hsa-miR-6516-5p hsa-miR-4727-5p hsa-miR-6830-5p hsa-miR-6883-5p
hsa-miR-6829-3p hsa-miR-516b-5p hsa-miR-26b-5p hsa-miR-7113-5p hsa-miR-548an hsa-miR-6876-3p hsa-miR-642a-5p hsa-miR-3620-3p hsa-miR-3688-5p hsa-miR-4777-5p hsa-miR-3126-3p hsa-miR-4483 hsa-miR-7150 hsa-miR-142-5p hsa-miR-1298-5p hsa-miR-1911-5p hsa-miR-548d-3p hsa-miR-4445-3p hsa-miR-8087 hsa-miR-6511b-5p hsa-miR-520f-3p hsa-miR-3908 hsa-miR-548aq-3p hsa-miR-6761-5p hsa-miR-1264
hsa-miR-6805-3p hsa-miR-6499-3p hsa-miR-34a-3p hsa-miR-7843-5p hsa-miR-4638-5p hsa-miR-500a-3p hsa-miR-1-5p hsa-miR-4304 hsa-miR-4311 hsa-miR-548e-5p hsa-miR-6778-5p hsa-miR-6823-5p hsa-miR-511-5p hsa-miR-623 hsa-miR-4768-3p hsa-miR-4325 hsa-miR-208a-5p hsa-miR-876-3p hsa-miR-6858-5p hsa-miR-6843-3p hsa-miR-3916 hsa-miR-518d-5p hsa-miR-4633-3p hsa-miR-4793-3p hsa-miR-2682-5p
hsa-miR-631 hsa-miR-663a hsa-miR-4470 hsa-miR-3689f hsa-miR-3192-5p hsa-miR-4329 hsa-miR-1248 hsa-miR-1228-3p hsa-miR-6751-5p hsa-miR-4427 hsa-miR-5590-3p hsa-miR-4727-3p hsa-miR-920 hsa-miR-6764-3p hsa-miR-4773 hsa-miR-153-3p hsa-miR-636 hsa-miR-548ap-5p hsa-miR-616-5p hsa-miR-370-3p hsa-miR-6867-3p hsa-miR-122b-3p hsa-miR-3972 hsa-miR-3689b-5p hsa-miR-4261
hsa-miR-761 hsa-miR-6846-5p hsa-miR-6850-3p hsa-miR-4300 hsa-miR-432-5p hsa-miR-320e hsa-miR-8079 hsa-miR-3681-5p hsa-miR-4527 hsa-miR-7109-5p hsa-miR-518b hsa-miR-3689a-3p hsa-miR-4712-5p hsa-miR-3910 hsa-miR-423-5p hsa-miR-335-5p hsa-miR-133a-3p hsa-miR-1206 hsa-miR-4666a-5p hsa-miR-627-3p hsa-miR-6841-3p hsa-miR-545-3p hsa-miR-3130-5p hsa-miR-520d-3p hsa-miR-5787
hsa-miR-499b-5p hsa-miR-130a-5p hsa-miR-7705 hsa-miR-489-3p hsa-miR-6828-3p hsa-miR-1275 hsa-miR-4794 hsa-miR-3689d hsa-miR-1911-3p hsa-miR-6768-3p hsa-miR-4749-3p hsa-miR-5682 hsa-miR-608 hsa-miR-1537-5p hsa-miR-6772-3p hsa-miR-30e-5p hsa-miR-92a-2-5p hsa-miR-4776-5p hsa-miR-875-3p hsa-miR-874-5p hsa-miR-2277-3p hsa-miR-3158-5p hsa-miR-504-3p hsa-miR-3925-3p hsa-miR-3613-3p
hsa-miR-887-3p hsa-miR-4688 hsa-miR-139-5p hsa-miR-6743-5p hsa-miR-29c-3p hsa-miR-561-3p hsa-miR-188-5p hsa-miR-3619-5p hsa-miR-619-3p hsa-miR-452-3p hsa-miR-6849-3p hsa-miR-520h hsa-miR-1237-5p hsa-miR-4674 hsa-miR-488-5p hsa-miR-99b-5p hsa-miR-6877-5p hsa-miR-2355-5p hsa-miR-6872-3p hsa-miR-5591-5p hsa-miR-8054 hsa-miR-4766-3p hsa-miR-452-5p hsa-miR-548a-5p hsa-miR-6734-3p
hsa-miR-6742-3p hsa-miR-491-3p hsa-miR-4306 hsa-miR-6857-5p hsa-miR-6880-3p hsa-miR-4760-5p hsa-miR-6895-3p hsa-miR-4770 hsa-miR-29b-1-5p hsa-miR-506-3p hsa-miR-4662b hsa-miR-6813-3p hsa-miR-6881-5p hsa-miR-495-3p hsa-miR-6783-5p hsa-miR-6839-5p
